nitric oxide binding
Bos taurus, Gene Ontology annotations

Binding to nitric oxide (NO).

Identifier: GO:0070026
Synonyms: nitrogen monoxide binding; nitrosyl binding; NO binding
Parent terms: is a small molecule binding
Aspect: molecular function
Evidence codes: IEA electronic annotation; ISS sequence or structural similarity

Genes annotated directly (2):
- CBS (cystathionine beta-synthase): enables, IEA
- THAP4 (THAP domain containing 4): enables, ISS
